membrane repolarization
Homo sapiens, Harmonizome dataset GO Biological Process Annotations 2025

The process in which ions are transported across a membrane such that the membrane potential changes in the repolarizing direction, toward the resting potential. For example, the repolarization during an action potential is in the direction from the positive membrane potential towards the negative resting potential. (Gene Ontology, GO_0086009)

Link: http://amigo.geneontology.org/amigo/term/GO:0086009
Set type: biological process
Association: gene-biological process associations from curated gene annotations
Measurement: association by literature curation

Genes (20):
- ATP1A2 (ATPase Na+/K+ transporting subunit alpha 2)
- ATP1A4 (ATPase Na+/K+ transporting subunit alpha 4)
- ATP1B1 (ATPase Na+/K+ transporting subunit beta 1)
- ATP1B2 (ATPase Na+/K+ transporting subunit beta 2)
- ATP1B3 (ATPase Na+/K+ transporting subunit beta 3)
- KCNA1 (potassium voltage-gated channel subfamily A member 1)
- KCND2 (potassium voltage-gated channel subfamily D member 2)
- KCND3 (potassium voltage-gated channel subfamily D member 3)
- KCNE1 (potassium voltage-gated channel subfamily E regulatory subunit 1)
- KCNE2 (potassium voltage-gated channel subfamily E regulatory subunit 2)
- KCNE3 (potassium voltage-gated channel subfamily E regulatory subunit 3)
- KCNE4 (potassium voltage-gated channel subfamily E regulatory subunit 4)
- KCNE5 (potassium voltage-gated channel subfamily E regulatory subunit 5)
- KCNH2 (potassium voltage-gated channel subfamily H member 2)
- KCNIP1 (potassium voltage-gated channel interacting protein 1)
- KCNIP2 (potassium voltage-gated channel interacting protein 2)
- KCNJ2 (potassium inwardly rectifying channel subfamily J member 2)
- KCNK16 (potassium two pore domain channel subfamily K member 16)
- KCNQ1 (potassium voltage-gated channel subfamily Q member 1)
- SLC24A4 (solute carrier family 24 member 4)
